Organism: Bos taurus
Source: Gene Ontology annotations
Aspect: molecular function
Evidence codes: IBA biological aspect of ancestor; IEA electronic annotation

Genes annotated directly (2):
- SLC16A3 (solute carrier family 16 member 3): enables, IEA
- SLC5A12 (solute carrier family 5 member 12): enables, IBA; IEA

Further genes annotated to more specific terms (2):
- LOC509911 (monocarboxylate transporter 1)
- SLC16A1 (solute carrier family 16 member 1)

GO term: lactate transmembrane transporter activity
Enables the transfer of lactate from one side of a membrane to the other. Lactate is 2-hydroxypropanoate, CH3-CHOH-COOH; L(+)-lactate is formed by anaerobic glycolysis in animal tissues, and DL-lactate is found in sour milk, molasses and certain fruit juices.
Identifier: GO:0015129
Parent terms: is a monocarboxylic acid transmembrane transporter activity
Child terms with annotated genes: lactate:proton symporter activity (3)
